Organism: Homo sapiens
Source: miEAA, miRTarBase mature

microRNAs (24):
hsa-miR-6752-5p hsa-miR-6842-5p hsa-miR-3201 hsa-miR-6751-5p hsa-miR-450b-3p hsa-miR-6728-5p hsa-miR-6513-5p hsa-miR-3925-5p hsa-miR-4791 hsa-miR-7110-5p hsa-miR-5002-5p hsa-miR-887-5p hsa-miR-3913-5p hsa-miR-1303 hsa-miR-5089-5p hsa-miR-6890-5p hsa-miR-26b-5p hsa-miR-3675-5p hsa-miR-3122 hsa-miR-6803-5p hsa-miR-3123 hsa-miR-769-3p hsa-miR-6835-5p hsa-miR-450a-1-3p

microRNA set: GRIK2
